Organism: Homo sapiens
Source: Harmonizome dataset PFOCR Pathway Figure Associations 2024
Set type: pathway
Association: protein-pathway associations extracted from figures in published literature
Measurement: association by literature curation

Genes (9):
- LCAT (lecithin-cholesterol acyltransferase)
- LYPLA1 (lysophospholipase 1)
- PNPLA6 (patatin like domain 6, lysophospholipase)
- PC (pyruvate carboxylase)
- LPCAT3 (lysophosphatidylcholine acyltransferase 3)
- PLA2G4B (phospholipase A2 group IVB)
- PLAAT3 (phospholipase A and acyltransferase 3)
- PEMT (phosphatidylethanolamine N-methyltransferase)
- GPCPD1 (glycerophosphocholine phosphodiesterase 1)

Gene set: PMC11281666__F9
Deoxynivalenol and Its Acetylated Derivatives on Lipid Metabolism in Human Normal Hepatocytes (Pathway Figure Optical Character Recognition, )
Study: PMC11281666
Link: https://pfocr.wikipathways.org/figures/PMC11281666__F9.html
